# positive regulation of protein monoubiquitination

Organism: Danio rerio
Source: Gene Ontology annotations
Aspect: biological process
Evidence codes: ISS sequence or structural similarity

Any process that activates or increases the frequency, rate or extent of protein monoubiquitination.

Genes annotated directly (1):
- pef1 (penta-EF-hand domain containing 1): involved in, ISS

Identifier: GO:1902527
Synonyms: positive regulation of protein monoubiquitinylation; positive regulation of protein monoubiquitylation; up regulation of protein monoubiquitination; up regulation of protein monoubiquitinylation; up regulation of protein monoubiquitylation; up-regulation of protein monoubiquitination
Parent terms: is a positive regulation of protein ubiquitination; is a regulation of protein monoubiquitination
Regulates: positively regulates protein monoubiquitination
